Organism: Homo sapiens
Source: ChEA3 tissue library, innate immunity
Content: genes co-expressed with the factor in samples of this tissue

Co-expressed genes (299):
RP11-52I18.1, RP11-730B22.1, TUBA4B, ADAM5, NT5C1B, LINC00431, TRBJ2-6, GNAT3, RP11-347H15.3, MYCLP2, BUB1P1, PHB1P15, AC091813.2, GS1-388B5.6, RP11-98L12.2, PTP4A1P3, RP11-655M14.14, RP4-758J24.4, RFPL2, TRBVA, PRY, PRY2, OR7E21P, RP11-627D16.2, ASIC5,
AC000041.10, DYNLL1P4, RFPL4AP6, ADAM18, IGHV2-70, TUBB8P1, RP11-321E2.2, SPDYE18, RPL7P21, IGHJ3P, AL008723.1, PMS2P11, ATP5MC1P3, IGKV2-29, CES1P2, RIMKLBP1, PCDHGB1, RP11-1036F1.1, RP11-241F15.3, SLC22A2, RP11-577H5.1, IDSP1, BANF1P3, AC004980.8, DUX4L26,
AP003068.18, OR4F13P, H2BC19P, LCN8, RP11-432M8.2, FCRL3, WDCP, SLC22A14, RP11-432M8.5, ZNF491, PHB1P6, DUX4L17, RPL21P120, AGMO, ZNF81, WNT16, PALM2AKAP2, FAM209B, RP11-277P12.6, FANCD2P2, AC002310.11, FAM182B, AC009413.2, TRBJ2-2P, LRRC18,
HHIP, RP11-254B13.4, RP11-181C21.4, BHMT, PIDD1, PLEKHG7, RP11-428G5.7, SYCP2, DNM1P51, LRRC37A9P, RP11-2J18.1, AQP11, ELMOD2, ACAD11, G2E3, CNTNAP5, LEO1, IGKV3D-20, RP11-989E6.11, USP28, RPL7L1P10, SLC10A1, ZNF831, RP3-337H4.6, RP11-805L22.2,
SAXO2, NKIRAS1, P2RX6, PEBP1P3, PLG, PMCHL1, CFAP52, RPL9P25, ARL17A, UMODL1, BCRP2, RP11-809N15.3, CTD-2545M3.6, MTND5P2, FAM209A, TRMT61B, TPI1P2, CPHL1P, FAM185A, CARF, CTD-2623N2.3, AOPEP, THADA, RP11-507M3.1, CSNK1A1P1,
CDH12P2, TRBJ2-7, C1orf87, CFTR, IGKV3-20, RP11-762H8.2, ASS1P1, EPHX2, ZNF548, RP11-274B21.13, DGKG, GNB5, ZC3H10, HOATZ, ELP4, RIPOR2, BPIFB1, GDF5-AS1, FERP1, RERG, RP11-294O2.1, GGNBP1, TAF1L, PCDHGA1, P2RX5-TAX1BP3,
RFPL3S, LRRC77P, UBE3B, SPATA2P1, GLE1, RP11-446E24.4, RTL10, IGHVII-28-2, CTF1, TRNT1, RP11-1277A3.2, LIPC, TRIM17, CDH9, EVPL, TTPA, SSX7, CH17-264B6.4, TMPRSS12, C1QTNF9, SYCP1, CDC5L, IGKV2D-29, ZNF235, NDE1P2,
RADIL, CNTRL, CLEC4M, ZCCHC9, AP1M2, PIGHP1, AC074019.2, TMPRSS11B, SP140, NPB, LINC01347, MICU3, ZNF876P, TMPRSS3, SAMD7, ENSAP2, AC006335.11, ANGPT2, ZNF619, RP13-198D9.4, FNBP1P1, RPL23AP65, FASLG, RP11-460N11.2, TUBGCP4,
LINC03042, SLIRP-OT1, NAA80, CCN6, OR8B2, EMSY, RP11-274B21.1, RP11-231P20.6, AC010287.1, GPR4, LNX2, IGHJ5, PPIEL, TRIM69, NAXD, CTD-2331H12.8, RPL13AP7, CTD-3006G17.2, SPATA21, ADPRM, LRRC37A17P, RP11-188C12.2, NUTM2B, ZNF90P3, TBPL1,
EPHX4, PIGY, SLC9B1, CTD-2568A17.1, OXR1, LINC00933, RP11-17M15.2, ZNF76, MROH7-TTC4, AC129492.1, L3HYPDH, VWC2, ALG6, ZNF492, TNFSF11, MTND4LP30, DYNC2I2, RP11-462B18.1, PRKX, PATE4, RP1-130L23.1, FTLP10, AC083899.1, ACOXL, GDPD1,
KHDC1, CFAP206, RP4-612C19.2, RP11-460E7.8, TRAJ34, RP11-182J1.11, RNF2P1, CTD-2285G11.1, ACTR3C, KRTAP10-4, TRAJ5, TRAJ35, FXNP2, RP11-390F4.2, TRAJ9, RP11-204M4.1, RP11-293G6__B.8, KRTAP10-7, TRAJ1, BNIPL, TRAJ7, RP11-613F22.7, CTD-2576D5.3, RP11-445O16.2, TRAJ6,
EIF4A1P12, HORMAD2, AC016908.1, IGHV3-21, ARL4AP1, FAM124B, RP11-751L19.1, ADAD1, TRAJ18, RPS3AP3, CKBP1, RP11-227D13.2, EEF1A1P41, CLEC17A, ZNF843, TRIM53BP, PRMT6, RP13-150K15.1, AC131097.4, AACS, SDR42E2, BMPR1AP1, PRKG2, BMS1P4

Transcription factor: ZKSCAN7 (zinc finger with KRAB and SCAN domains 7)
